Organism: Homo sapiens
Source: miEAA, miRTarBase mature

microRNAs (69):
- hsa-miR-1250-3p
- hsa-miR-1262
- hsa-miR-1273h-5p
- hsa-miR-1292-3p
- hsa-miR-1307-3p
- hsa-miR-149-3p
- hsa-miR-1827
- hsa-miR-25-3p
- hsa-miR-26a-1-3p
- hsa-miR-26a-2-3p
- hsa-miR-30b-3p
- hsa-miR-30c-1-3p
- hsa-miR-30c-2-3p
- hsa-miR-32-5p
- hsa-miR-363-3p
- hsa-miR-367-3p
- hsa-miR-3689a-3p
- hsa-miR-3689b-3p
- hsa-miR-3689c
- hsa-miR-374c-5p
- hsa-miR-3929
- hsa-miR-4252
- hsa-miR-4285
- hsa-miR-4325
- hsa-miR-4478
- hsa-miR-4482-3p
- hsa-miR-4649-3p
- hsa-miR-4701-3p
- hsa-miR-4722-5p
- hsa-miR-4728-5p
- hsa-miR-4793-3p
- hsa-miR-485-5p
- hsa-miR-490-5p
- hsa-miR-500a-3p
- hsa-miR-508-5p
- hsa-miR-542-3p
- hsa-miR-627-3p
- hsa-miR-6512-3p
- hsa-miR-6514-5p
- hsa-miR-655-3p
- hsa-miR-661
- hsa-miR-664a-3p
- hsa-miR-665
- hsa-miR-6720-5p
- hsa-miR-6731-3p
- hsa-miR-6736-5p
- hsa-miR-6742-3p
- hsa-miR-6776-5p
- hsa-miR-6779-5p
- hsa-miR-6780a-5p
- hsa-miR-6785-5p
- hsa-miR-6788-5p
- hsa-miR-6799-5p
- hsa-miR-6807-5p
- hsa-miR-6808-5p
- hsa-miR-6849-3p
- hsa-miR-6883-5p
- hsa-miR-6884-5p
- hsa-miR-6893-5p
- hsa-miR-7106-5p
- hsa-miR-7159-3p
- hsa-miR-7160-5p
- hsa-miR-766-3p
- hsa-miR-767-5p
- hsa-miR-7703
- hsa-miR-887-5p
- hsa-miR-92a-3p
- hsa-miR-92b-3p
- hsa-miR-940

microRNA set: ZNF695
